Organism: Homo sapiens
Source: miEAA, miRTarBase mature

microRNAs (26):
hsa-miR-100-3p, hsa-miR-3163, hsa-miR-548a-5p, hsa-miR-548ab, hsa-miR-548ad-5p, hsa-miR-548ae-5p, hsa-miR-548ak, hsa-miR-548am-5p, hsa-miR-548ap-5p, hsa-miR-548aq-5p, hsa-miR-548ar-5p, hsa-miR-548as-5p, hsa-miR-548au-5p, hsa-miR-548ay-5p, hsa-miR-548b-5p, hsa-miR-548bb-5p, hsa-miR-548c-5p, hsa-miR-548d-5p, hsa-miR-548h-5p, hsa-miR-548i, hsa-miR-548j-5p, hsa-miR-548n, hsa-miR-548o-5p, hsa-miR-548w, hsa-miR-548y,
hsa-miR-559

microRNA set: NECTIN3
